Organism: Drosophila melanogaster
Source: FlyBase phenotype annotations (phenotypic class, or the anatomical structure affected)

Genes whose perturbation gives this phenotype (28):
- abd-A (abdominal A): abd-A<MX1> PMID:12435360
- Abd-B (Abdominal B): Abd-B<D18> PMID:12435360
- amn (amnesiac): amn<unspecified> PMID:9120070
- apt (apontic): apt<534> PMID:10072779; apt<06369> PMID:10072779; apt<167> PMID:10072779; 1 more
- CAP (CAP): CAP<49e> (larval stage) PMID:32469960; CAP<42b> (embryonic stage) PMID:32469960; CAP<49e> (embryonic stage) PMID:32469960
- comt (comatose): comt<unspecified> PMID:9120070
- Ctr1A (Copper transporter 1A): Ctr1A<25> (maternal effect) PMID:17573340
- da (daughterless): da<5> PMID:11688563; da<1> PMID:11688563
- Ddc (Dopa decarboxylase): Ddc<unspecified> PMID:9120070
- dpp (decapentaplegic): dpp<d6> PMID:17507674
- ena (enabled): ena<GC5> (embryonic stage) PMID:33587326; ena<23> (embryonic stage) PMID:33587326
- Hand (hand): Hand<ko> PMID:16467358
- hypoC (hypoactive C): hypoC<unspecified> PMID:9120070
- LanB1 (LanB1): LanB1<S0212> PMID:24935095; LanB1<S0473> PMID:24935095; LanB1<S1522> PMID:24935095; 2 more
- loh (lonely heart): loh<1> (third instar larval stage) PMID:23874219
- Mef2 (Myocyte enhancer factor 2): Mef2<22-21> (embryonic stage) PMID:7729689; Mef2<X1> (embryonic stage) PMID:7729689
- Mhc (Myosin heavy chain): Mhc<K1728del> (third instar larval stage) PMID:29946036
- mid (midline): mid<1> PMID:15680363
- mle (maleless): mle<nap-ts1> (heat sensitive) PMID:8719771
- Ork1 (Open rectifier K[+] channel 1): Ork1<d01340> PMID:16890525; Ork1<e02481> PMID:16890525
- pain (painless): pain<EP2621> PMID:20824071; pain<EP2451> PMID:20824071; pain<EP2462> PMID:20824071; 1 more
- prc (pericardin): prc<MB03017> (third instar larval stage) PMID:29685999; prc<MB03017> (third instar larval stage) PMID:23874219; prc<MB03017> (embryonic stage 17, third instar larval stage) PMID:23874219; 2 more
- RyR (Ryanodine receptor): RyR<16> PMID:10811919
- tin (tinman): tin<EC40> PMID:7915669; tin<EC40> PMID:9671578
- Tm2 (Tropomyosin 2): Tm2<3> PMID:21179409
- trx (trithorax): trx<E2> (embryonic stage) PMID:40172069
- Wnt4 (Wnt oncogene analog 4): Wnt4<EMS23> (embryonic stage 14) PMID:26994311
- wupA (wings up A): wupA<hdp-2> PMID:21183476

Further genes annotated to more specific terms (3):
Col4a1, org-1, tup

Phenotype: embryonic/larval heart
The embryonic/larval dorsal vessel from the middle of A4 to its posterior tip. It is broader and has a larger lumen then the aorta. It is separated from the aorta by a single intracardial valve (Lehmacher et al., 2012).
Identifier: FBbt:00001675
Synonyms: larval heart
Parent terms: is a multicellular structure; part of embryonic/larval dorsal vessel
Child terms with annotated genes: embryonic/larval heart visceral muscle cell (4)
